Organism: Homo sapiens
Source: Harmonizome dataset GTEx Tissue-Specific Aging Signatures
Set type: tissue sample
Association: gene-tissue sample associations by differential expression of gene across tissue samples
Measurement: gene expression by RNA-seq

Increased expression (173):
PTCHD4, GRTP1, EDA2R, SEC24AP1, LINC02349, PHLDA3, IL15, RASGRF2, DAPK2, LMO3, MRC2, ACTA2-AS1, GDF15, MFAP5, ACP5, ADAMTS9-AS2, COL4A6, PLXDC1, CD69, FAM180B, ANGPTL5, ADAMTSL2, LOC105377862, ACOT11, ZMAT3,
IFITM10, NALCN, CYS1, MAP3K7CL, NTM, ACSBG1, ABCB5, LINC03135, CCL5, IFI44L, LINC02898, COL16A1, MXD3, TPSG1, HPN, MYCT1, LTBP2, MUSK, PLEKHG5, AKAP17A, IFI44, VWCE, NPIPB4, PCBP4, CXCL14,
HAUS7, B3GAT1, LCNL1, ENTREP2, PDE9A, ZNF33B, ZNF540, CACNA1D, KIAA1755, LOC100131465, XAF1, SFRP2, GALNT16, ANGPTL7, PRECSIT, MEOX1, CEBPB-AS1, TRIM22, HRAS, RSAD2, LAMC3, CHADL, CTSG, TMEM120B, NIN,
ARHGEF4, HRH3, RGS13, BHLHE22, DCLRE1C, CMKLR1, TLR7, SELENOO, ERICH1, TMEM138, ST8SIA6, DPP9-AS1, CD84, ZNF439, PTGDS, DDO, CYTIP, NPEPL1, AEBP1, RPAIN, TMC6, CACNB1, FBXO17, COL7A1, ELAC2,
HSD17B14, ANKRD65, SRSF5, ALDH3B1, SLC26A5, ITGAL, TMEM150A, POU6F1, CCDC3, ZFPM2, ZNF789, IQSEC1, GASK1A, DBNDD2, RRP8, KRT222, PDE5A, GZMA, SLC14A1, MACROD2, FOXS1, WHR1, SNHG12, FBXO22, IGHG2,
SLC47A1, SCN2A, CYP4X1, FNDC7, MTUS2, RILPL1, LINC00670, WDR91, CDH11, CPNE7, LTB4R, BMS1P3, SRGN, KCNT1, SPON2, WNT2B, AMT, TAS2R15P, CACNA2D3-AS1, C11orf21, PLEKHG4B, GPAT4, ENTPD8, MIR34AHG, SLC66A1,
SLC22A31, AFAP1L2, PKP4-AS1, TSNARE1, ZNF180, AOAH, ILF3-DT, IDI2-AS1, TARBP1, UAP1L1, KCNAB2, UNC5A, ILRUN-AS1, KLHDC8A, TAS2R20, TESPA1, ST8SIA4, BATF2, LOC101929270, BISPR, MX1, EPS8L2, PIGL

Decreased expression (67):
ZNF93 LOC102724710 ILF2 UGT8 SLC27A2 RPA2 SEC23B SMARCB1 AMPH TPX2 EIF3J RNF34 LINC00911 STRA8 OXCT1 PIK3R3 HOXB9 ARHGAP19 TMPRSS11B WAPL BCAS1 MICB BEST2 DYNLL1 IRF2-DT
CTR9 OTUD6A EIF2S1 GPN3 BTBD10 CCT4 YWHAE RHNO1 EIF2S2 GDE1 GML ZNF526 ESCO2 HOXC11 RBM15 EIF1B SLC6A19 UBE2T CLSPN EYA3 IFT46 WDR41 EPHX4 GPBP1 CCT5
CRY1 HSPH1 HMGB2 DRC11 HOXB5 METAP2 ATP5PB DDX10 CCT3 HOTAIR KCNK9 RAN MED31 NRBP1 CHIC2 CSE1L KIF20A

Set: GTEx Testis 20-29 vs 60-69
aging signature described by "GTEx [Tissue] [Background Age] vs [Sample Age]" (Genotype Tissue Expression)
